Relations of Homo sapiens BDH1 in curated interaction databases, through Pathway Commons

BDH1 interacts with ACSL1 (IntAct/BioGRID) [PMID 27173435]; AIFM1 (BioGRID) [PMID 33961781]; APLNR (IntAct/BioGRID) [PMID 28514442, 33961781]; APOM (BioGRID) [PMID 33961781]; APP (BioGRID) [PMID 21832049]; AQP3 (BioGRID) [PMID 33961781]; B3GALT5 (BioGRID) [PMID 33961781]; CD79A (IntAct/BioGRID) [PMID 28514442]; CD80 (BioGRID) [PMID 33961781]; CMTM8 (BioGRID) [PMID 33961781]; COQ9 (BioGRID) [PMID 27499296]; CUL4A (BioGRID) [PMID 32235678]; ELK1 (IntAct/BioGRID) [PMID 31980649]; ERGIC3 (IntAct/BioGRID) [PMID 26186194, 28514442, 33961781]; ESR1 (IntAct/BioGRID) [PMID 31527615]; ESR2 (BioGRID) [PMID 29509190]; GLMP (IntAct/BioGRID) [PMID 28514442, 33961781]; GPR45 (BioGRID) [PMID 33961781]; HCST (BioGRID) [PMID 33961781]; HDAC11 (IntAct/BioGRID) [PMID 23752268]; HDAC4 (BioGRID) [PMID 27684187]; HDAC6 (IntAct/BioGRID) [PMID 23752268]; HIF1A (BioGRID) [PMID 27320910]; HNRNPH1 (BioGRID) [PMID 26760575]; HNRNPL (BioGRID) [PMID 28611215].
BDH1 interacts with IL13RA2 (IntAct/BioGRID) [PMID 28514442, 33961781]; ISCA1 (BioGRID) [PMID 33961781]; LAMP2 (IntAct/BioGRID) [PMID 28514442, 33961781]; LPAR4 (IntAct/BioGRID) [PMID 28514442]; LPAR6 (BioGRID) [PMID 26186194]; MAGEA1 (BioGRID) [PMID 26186194]; MAGEA8 (BioGRID) [PMID 33961781]; MFSD4A (BioGRID) [PMID 33961781]; MGARP (BioGRID) [PMID 33961781]; MTARC1 (IntAct/BioGRID) [PMID 27173435]; NAAA (BioGRID) [PMID 33961781]; NPTN (BioGRID) [PMID 33961781]; NR2C2 (BioGRID) [PMID 30463901]; P2RY10 (BioGRID) [PMID 33961781]; PGM3 (IntAct/BioGRID) [PMID 27173435]; QTRT2 (IntAct/BioGRID) [PMID 27173435]; RAF1 (BioGRID) [PMID 36244648]; RNF113A (BioGRID) [PMID 35819319]; SLC15A1 (IntAct/BioGRID) [PMID 28514442, 33961781]; SLC18A1 (IntAct/BioGRID) [PMID 28514442]; SLC22A4 (BioGRID) [PMID 33961781]; SLC39A9 (IntAct/BioGRID) [PMID 28514442, 33961781]; SOX2 (BioGRID) [PMID 34732716]; SPACA1 (IntAct/BioGRID) [PMID 26186194, 28514442]; THBS3 (BioGRID) [PMID 26186194].
BDH1 interacts with TMPRSS5 (BioGRID) [PMID 26186194]; TNF (IntAct/BioGRID) [PMID 26186194, 28514442]; TRIM67 (BioGRID) [PMID 36215168]; USP11 (BioGRID) [PMID 36490346]; VIPR1 (BioGRID) [PMID 33961781]; YTHDC1 (BioGRID) [PMID 34048709]; ZRANB1 (BioGRID) [PMID 35944360].